Phenotype: Melanonychia
Species: Homo sapiens
Database: Human Phenotype Ontology gene annotations
Description: Dark discoloration of a fingernail or toenail (brown, black, bluish and reddish).
Identifier: HP:0100644
Synonyms: Dark discoloration of nail
Parent terms: is a Abnormality of nail color

Genes with this phenotype in their diseases (2):
- KIF11 (kinesin family member 11): Microcephaly-chorioretinopathy-lymphedema syndrome (ORPHA:2526, frequent)
- STK11 (serine/threonine kinase 11): Peutz-Jeghers syndrome (ORPHA:2869, occasional)
